Organism: Xenopus laevis
Source: Gene Ontology annotations
Aspect: cellular component
Evidence codes: ISS sequence or structural similarity

Genes annotated directly (1):
- ildr1.L (immunoglobulin-like domain containing receptor 1 L homeolog): located in, ISS

Further genes annotated to more specific terms (95):
actn1.L, actn1.S, arhgap17.L, arhgap17.S, arhgef2.L, arhgef2.S, ccdc85c.L, ccdc85c.S, cgn.L, cgn.S, cldn1.L, cldn1.S, cldn10.L, cldn11.L, cldn11.S, cldn12.L, cldn12.S, cldn14.L, cldn14.S, cldn15.2.L, cldn15.L, cldn16.S, cldn17.3.L, cldn17.3.S, cldn17.L,
cldn17.S, cldn18.L, cldn18.S, cldn19.L, cldn19.S, cldn2.L, cldn22.L, cldn22.S, cldn3.L, cldn34.S, cldn4.L, cldn4.S, cldn5.L, cldn5.S, cldn6.2.L, cldn6.2.S, cldn6.L, cldn6.S, cldn7.L, cldn8.L, cldn8.S, cxadr.L, cxadr.S, f11r.L, f11r.S,
frmd4a.L, frmd4b.L, frmd4b.S, jam2.L, jam2.S, jam3.L, jam3.S, lin7b.L, lin7c.2.L, lin7c.L, lsr.S, marveld2.L, mpdz.L, mpp7.L, mpp7.S, nphp1.L, ocel1.2.L, ocel1.2.S, ocln.L, ocln.S, pals1.L, pard3.L, pard3.S, pard3b.L, pard3b.S,
pard6b.L, pard6b.S, pard6g.L, pard6g.S, pdcd6ip.L, popdc1.L, popdc1.S, tbcd.L, tgfbr1.S, tjp3.L, tjp3.S, traf4.L, vapa.L, vasp.L, vsig8.L, wwtr1.L, wwtr1.S, XB1011895.L, yap1.L, yap1.S

GO term: tight junction
A cell-cell junction that seals cells together in an epithelium in a way that prevents even small molecules from leaking from one side of the sheet to the other.
Identifier: GO:0070160
Synonyms: occluding cell junction; occluding junction
Parent terms: is a cell-cell junction
Child terms with annotated genes: bicellular tight junction (96); tricellular tight junction (1)
